# Poikilocytosis

Organism: Homo sapiens
Source: Human Phenotype Ontology gene annotations

The presence of abnormally shaped erythrocytes.

Genes with this phenotype in their diseases (25):
- ABCB7 (ATP binding cassette subfamily B member 7): X-linked sideroblastic anemia with ataxia (OMIM:301310, 3/3); X-linked sideroblastic anemia and spinocerebellar ataxia (ORPHA:2802, occasional)
- CALR (calreticulin): Primary myelofibrosis (ORPHA:824, occasional)
- CASK (calcium/calmodulin dependent serine protein kinase): anemia, nonspherocytic hemolytic, due to G6PD deficiency (OMIM:300908)
- CDAN1 (codanin 1): anemia, congenital dyserythropoietic, type 1a (OMIM:224120)
- CDIN1 (CDAN1 interacting nuclease 1): congenital dyserythropoietic anemia type type 1B (OMIM:615631)
- EPB41 (erythrocyte membrane protein band 4.1): Hereditary elliptocytosis (ORPHA:288, occasional)
- G6PD (glucose-6-phosphate dehydrogenase): anemia, nonspherocytic hemolytic, due to G6PD deficiency (OMIM:300908)
- GATA1 (GATA binding protein 1): Thrombocytopenia with congenital dyserythropoietic anemia (ORPHA:67044, very frequent); thrombocytopenia, X-linked, with or without dyserythropoietic anemia (OMIM:300367, occasional); X-linked dyserythropoietic anemia (OMIM:300835, 6/8); 1 more
- GPI (glucose-6-phosphate isomerase): Hemolytic anemia due to glucophosphate isomerase deficiency (ORPHA:712, occasional)
- GYPC (glycophorin C (Gerbich blood group)): Hereditary elliptocytosis (ORPHA:288, occasional)
- JAK2 (Janus kinase 2): Primary myelofibrosis (ORPHA:824, occasional)
- KIF23 (kinesin family member 23): Congenital dyserythropoietic anemia type III (ORPHA:98870, very frequent)
- KLF1 (KLF transcription factor 1): anemia, congenital dyserythropoietic, type IVa (OMIM:613673, 2/2); congenital dyserythropoietic anemia type IVb (OMIM:620969, 1/1); (OMIM:613566, 1/1)
- MPL (MPL proto-oncogene, thrombopoietin receptor): Primary myelofibrosis (ORPHA:824, occasional)
- PKLR (pyruvate kinase L/R): Hemolytic anemia due to red cell pyruvate kinase deficiency (ORPHA:766, occasional)
- RACGAP1 (Rac GTPase activating protein 1): Congenital dyserythropoietic anemia type III (ORPHA:98870, very frequent)
- SPTA1 (spectrin alpha, erythrocytic 1): Hereditary elliptocytosis (ORPHA:288, occasional)
- SPTB (spectrin beta, erythrocytic): Hereditary elliptocytosis (ORPHA:288, occasional)
- STEAP3 (STEAP3 metalloreductase): severe congenital hypochromic anemia with ringed sideroblasts (OMIM:615234, 3/3)
- TET2 (tet methylcytosine dioxygenase 2): Primary myelofibrosis (ORPHA:824, occasional)
- TMPRSS6 (transmembrane serine protease 6): IRIDA syndrome (OMIM:206200)
- TOR1A (torsin family 1 member A): arthrogryposis multiplex congenita 5 (OMIM:618947, 1/1)
- TRNT1 (tRNA nucleotidyl transferase 1): retinitis pigmentosa and erythrocytic microcytosis (OMIM:616959, 1/3)
- UMPS (uridine monophosphate synthetase): orotic aciduria (OMIM:258900)
- UROS (uroporphyrinogen III synthase): Congenital erythropoietic porphyria (ORPHA:79277, occasional)

Further genes annotated to more specific terms (40):
ABCB6 ABCG5 ABCG8 ACSL4 ADAMTS13 AMMECR1 AMN ANK1 APOB C1GALT1C1 CA2 CAD CFH CFHR1 CFHR3 CLPB CRIPT CUBN CYP4F22 EPB42 GP1BA HBB HMOX1 KCNE5 KCNN4
MPIG6B MTTP PANK2 PIEZO1 PIGA RHAG RHCE RHD SAR1B SC5D SLC19A1 SLC2A1 SLC4A1 VPS13A XK

Identifier: HP:0004447
Parent terms: is a Abnormal erythrocyte morphology
Child terms with annotated genes: Acanthocytosis (12); Schistocytosis (14); Spherocytosis (8); Elliptocytosis (11); Stomatocytosis (15); Anisopoikilocytosis (11); Pyropoikilocytosis (2); Bite cells (2); Sickled erythrocytes (1); Oval macrocytosis (2); Target cells (3)
